paf1
Danio rerio, FishEnrichr library GO Biological Process 2018

Set type: genes annotated to a Gene Ontology biological process

Genes (53):
tcf25, cux2a, nr1h3, ripply1, znf536, si:ch73-386h18, gcfc2, nfia, sox9a, jun, foxo4, nr1h5, sox9b, ripply2, nr1h4, zhx3b, sirt2, ncor2, nfic, cux2b, rel, ncor1, pcgf6, cc2d1a, cux1b,
mbd2, per2, mier1a, prox1a, mier1b, prox3, zfhx3b, zfpm2a, phf21aa, wwp2, per3, gfi1b, noc2l, cux1a, foxo6a, zfpm2b, ripply3, cc2d1b, mbd3b, suds3, mecp2, phf21ab, foxo6b, brms1, sin3b,
drap1, zfhx4, mbd3a
